Organism: Homo sapiens
Source: Harmonizome dataset Reactome Pathways 2014
Set type: pathway

Genes (45):
ART1, CCR2, CCR6, CD4, DEFA1, DEFA3, DEFA4, DEFA5, DEFA6, DEFB1, DEFB103A, DEFB104A, DEFB105A, DEFB106A, DEFB107A, DEFB108B, DEFB110, DEFB112, DEFB113, DEFB114, DEFB115, DEFB116, DEFB117, DEFB118, DEFB119,
DEFB121, DEFB123, DEFB124, DEFB125, DEFB126, DEFB127, DEFB128, DEFB129, DEFB130A, DEFB131A, DEFB132, DEFB133, DEFB134, DEFB135, DEFB136, DEFB4A, PRSS2, PRSS3, TLR1, TLR2

Gene set: Defensins
Link: http://www.reactome.org/PathwayBrowser/#/R-HSA-1461973
